microRNA set: GO0001510 rna methylation
Species: Mus musculus
Database: miEAA, miRWalk GO mature

microRNAs (3):
mmu-let-7b-5p, mmu-miR-362-5p, mmu-miR-297a-5p
